Organism: Homo sapiens
Source: Probes & Drugs

Targets (4):
- GSK3A (glycogen synthase kinase 3 alpha): biochemical pActivity 6.08
- GSK3B (glycogen synthase kinase 3 beta): biochemical pActivity 6.08
- NLK (nemo like kinase): inhibitor; biochemical pActivity 5.74
- PKM (pyruvate kinase M1/2): inhibitor; biochemical pActivity 5.67

Compound: SB-735464
